# syndromic X-linked mental retardation 35

Organism: Caenorhabditis elegans
Source: Alliance of Genome Resources disease annotations
Evidence codes: IEA electronic annotation

A syndromic X-linked intellectual disability that has material basis in mutation in the RPL10 gene on chromosome Xq28.

Associated genes (1):
- rpl-10L (Large ribosomal subunit protein uL16): implicated via orthology, IEA based on RPL10 (Hsa)

Identifier: DOID:0080241
Synonyms: INTELLECTUAL DEVELOPMENTAL DISORDER, X-LINKED, SYNDROMIC 35; INTELLECTUAL DISABILITY, X-LINKED, SYNDROMIC, 35; MRXS35; syndromic X-linked intellectual developmental disorder 35; syndromic X-linked intellectual disability 35
Parent terms: is a syndromic X-linked intellectual disability; is a X-linked recessive disease
